Organism: Homo sapiens
Source: Alliance of Genome Resources disease annotations
Evidence codes: IEA electronic annotation

Associated genes (6):
- RGS3 (regulator of G protein signaling 3): marker via orthology, IEA based on Rgs3 (Rno)
- SOX2 (SRY-box transcription factor 2): marker via orthology, IEA based on Sox2 (Rno)
- RGS4 (regulator of G protein signaling 4): marker via orthology, IEA based on Rgs4 (Rno)
- BAG1 (BAG cochaperone 1): marker via orthology, IEA based on Bag1 (Rno)
- SRC (SRC proto-oncogene, non-receptor tyrosine kinase): marker via orthology, IEA based on Src (Rno)
- CA3 (carbonic anhydrase 3): marker via orthology, IEA based on Ca3 (Rno)

Further genes annotated to more specific terms (131):
- ABCC8 (ATP binding cassette subfamily C member 8)
- ABCC9 (ATP binding cassette subfamily C member 9)
- AGT (angiotensinogen)
- AKAP12 (A-kinase anchoring protein 12)
- AMIGO3 (adhesion molecule with Ig like domain 3)
- APOA1 (apolipoprotein A1)
- APOE (apolipoprotein E)
- BDKRB1 (bradykinin receptor B1)
- BDKRB2 (bradykinin receptor B2)
- BDNF (brain derived neurotrophic factor)
- BLOC1S2 (biogenesis of lysosomal organelles complex 1 subunit 2)
- C3 (complement C3)
- CACNA1D (calcium voltage-gated channel subunit alpha1 D)
- CACNA1H (calcium voltage-gated channel subunit alpha1 H)
- CACNA1I (calcium voltage-gated channel subunit alpha1 I)
- CAPN1 (calpain 1)
- CAPN2 (calpain 2)
- CASP12 (caspase 12 (gene/pseudogene))
- CASP3 (caspase 3)
- CASP7 (caspase 7)
- CASP8 (caspase 8)
- CAT (catalase)
- CAV1 (caveolin 1)
- CCL2 (C-C motif chemokine ligand 2)
- CCL5 (C-C motif chemokine ligand 5)
- CDKN1B (cyclin dependent kinase inhibitor 1B)
- CERS2 (ceramide synthase 2)
- CNR2 (cannabinoid receptor 2)
- CRCP (CGRP receptor component)
- CREB1 (cAMP responsive element binding protein 1)
- CRH (corticotropin releasing hormone)
- CRLF2 (cytokine receptor like factor 2)
- CX3CR1 (C-X3-C motif chemokine receptor 1)
- CYP11A1 (cytochrome P450 family 11 subfamily A member 1)
- CYP17A1 (cytochrome P450 family 17 subfamily A member 1)
- DBN1 (drebrin 1)
- ELAVL4 (ELAV like RNA binding protein 4)
- FAS (Fas cell surface death receptor)
- FGFR1 (fibroblast growth factor receptor 1)
- FTO (FTO alpha-ketoglutarate dependent dioxygenase)
- FUBP1 (far upstream element binding protein 1)
- GC (GC vitamin D binding protein)
- GCH1 (GTP cyclohydrolase 1)
- GDNF (glial cell derived neurotrophic factor)
- GFRA1 (GDNF family receptor alpha 1)
- GFRA3 (GDNF family receptor alpha 3)
- GPX3 (glutathione peroxidase 3)
- GRIN1 (glutamate ionotropic receptor NMDA type subunit 1)
- GRIN2B (glutamate ionotropic receptor NMDA type subunit 2B)
- GSK3B (glycogen synthase kinase 3 beta)
- HGF (hepatocyte growth factor)
- HMGB1 (high mobility group box 1)
- HMOX1 (heme oxygenase 1)
- HRH3 (histamine receptor H3)
- HSD3B1 (hydroxy-delta-5-steroid dehydrogenase, 3 beta- and steroid delta-isomerase 1)
- ICAM1 (intercellular adhesion molecule 1)
- IL10 (interleukin 10)
- IL1B (interleukin 1 beta)
- IL1RN (interleukin 1 receptor antagonist)
- IL6 (interleukin 6)
- IL6R (interleukin 6 receptor)
- JAK1 (Janus kinase 1)
- JAM3 (junctional adhesion molecule 3)
- JUN (Jun proto-oncogene, AP-1 transcription factor subunit)
- KARS1 (lysyl-tRNA synthetase 1)
- KCNC4 (potassium voltage-gated channel subfamily C member 4)
- KCNJ11 (potassium inwardly rectifying channel subfamily J member 11)
- KCNJ8 (potassium inwardly rectifying channel subfamily J member 8)
- LAMP2 (lysosome associated membrane protein 2)
- LRP1 (LDL receptor related protein 1)
- MAG (myelin associated glycoprotein)
- MAP2 (microtubule associated protein 2)
- MC4R (melanocortin 4 receptor)
- MIR21 (microRNA 21)
- MIR221 (microRNA 221)
- MIR222 (microRNA 222)
- MIR381 (microRNA 381)
- MIR96 (microRNA 96)
- MMP9 (matrix metallopeptidase 9)
- MPZ (myelin protein zero)
- MTOR (mechanistic target of rapamycin kinase)
- MYH4 (myosin heavy chain 4)
- NEFH (neurofilament heavy chain)
- NEFL (neurofilament light chain)
- NEFM (neurofilament medium chain)
- NF1 (neurofibromin 1)
- NFKBIA (NFKB inhibitor alpha)
- NGFR (nerve growth factor receptor)
- NLGN2 (neuroligin 2)
- NLGN3 (neuroligin 3)
- NMNAT1 (nicotinamide nucleotide adenylyltransferase 1)
- NOS1AP (nitric oxide synthase 1 adaptor protein)
- NRG1 (neuregulin 1)
- NTS (neurotensin)
- OPRL1 (opioid related nociceptin receptor 1)
- OPRM1 (opioid receptor mu 1)
- PCNA (proliferating cell nuclear antigen)
- PCSK5 (proprotein convertase subtilisin/kexin type 5)
- PDGFRA (platelet derived growth factor receptor alpha)
- PDGFRB (platelet derived growth factor receptor beta)
- PLAT (plasminogen activator, tissue type)
- PLAU (plasminogen activator, urokinase)
- PMP22 (peripheral myelin protein 22)
- PPARGC1A (PPARG coactivator 1 alpha)
- PTAFR (platelet activating factor receptor)
- PTN (pleiotrophin)
- QARS1 (glutaminyl-tRNA synthetase 1)
- RAN (RAN, member RAS oncogene family)
- RANBP1 (RAN binding protein 1)
- RANGAP1 (Ran GTPase activating protein 1)
- RCHY1 (ring finger and CHY zinc finger domain containing 1)
- REG3A (regenerating family member 3 alpha)
- REG3G (regenerating family member 3 gamma)
- RGMA (repulsive guidance molecule BMP co-receptor a)
- RPSA (ribosomal protein SA)
- RPSA2 (ribosomal protein SA 2)
- SCN10A (sodium voltage-gated channel alpha subunit 10)
- SERPINE1 (serpin family E member 1)
- SERPINF1 (serpin family F member 1)
- SIGMAR1 (sigma receptor chaperone 1)
- SLC17A7 (solute carrier family 17 member 7)
- SLC17A8 (solute carrier family 17 member 8)
- SNW1 (SNW domain containing 1)
- SOD1 (superoxide dismutase 1)
- TIMP3 (TIMP metallopeptidase inhibitor 3)
- TLR4 (toll like receptor 4)
- TNF (tumor necrosis factor)
- TNFRSF1A (TNF receptor superfamily member 1A)
- TNFRSF1B (TNF receptor superfamily member 1B)
- TRPV1 (transient receptor potential cation channel subfamily V member 1)
- TSLP (thymic stromal lymphopoietin)

Disease: lesion of sciatic nerve
Identifier: DOID:12528
Synonyms: sciatic nerve lesion; sciatic nerve lesions
Parent terms: is a mononeuritis of lower limb
Child terms with annotated genes: sciatic neuropathy (131)
